Organism: Rattus norvegicus
Source: miEAA, GO Annotations indirect mature

microRNAs (1):
rno-miR-34a-3p

microRNA set: neutrophil homeostasis (GO:0001780)
